microRNA set: protein localization to spindle microtubule (GO:1902889)
Species: Homo sapiens
Database: miEAA, GO Annotations indirect mature

microRNAs (119):
- hsa-miR-577
- hsa-miR-5100
- hsa-miR-8085
- hsa-miR-3611
- hsa-miR-320e
- hsa-miR-615-3p
- hsa-miR-16-1-3p
- hsa-miR-6730-3p
- hsa-miR-548ae-3p
- hsa-miR-30e-3p
- hsa-miR-655-5p
- hsa-miR-548x-3p
- hsa-miR-26a-5p
- hsa-miR-3678-3p
- hsa-miR-30c-2-3p
- hsa-miR-34a-3p
- hsa-miR-548av-3p
- hsa-miR-5010-3p
- hsa-miR-30c-5p
- hsa-miR-517c-3p
- hsa-miR-149-5p
- hsa-miR-942-3p
- hsa-miR-1-3p
- hsa-miR-7-5p
- hsa-miR-4648
- hsa-miR-5011-5p
- hsa-miR-6759-5p
- hsa-miR-3163
- hsa-miR-6878-5p
- hsa-miR-1185-2-3p
- hsa-miR-6086
- hsa-miR-584-3p
- hsa-miR-4769-5p
- hsa-miR-4753-3p
- hsa-miR-548aj-3p
- hsa-miR-3942-3p
- hsa-miR-3613-3p
- hsa-miR-1245b-3p
- hsa-miR-4516
- hsa-miR-620
- hsa-miR-548c-3p
- hsa-miR-5692a
- hsa-miR-19b-3p
- hsa-miR-6505-3p
- hsa-miR-101-3p
- hsa-miR-7160-5p
- hsa-miR-30d-3p
- hsa-miR-493-3p
- hsa-miR-4296
- hsa-miR-501-5p
- hsa-miR-5703
- hsa-miR-7159-3p
- hsa-miR-1233-5p
- hsa-miR-4277
- hsa-miR-4531
- hsa-miR-7162-3p
- hsa-miR-6732-3p
- hsa-miR-4265
- hsa-miR-6809-3p
- hsa-miR-329-5p
- hsa-miR-6731-5p
- hsa-miR-198
- hsa-miR-642a-3p
- hsa-miR-6770-5p
- hsa-miR-144-3p
- hsa-miR-4789-5p
- hsa-miR-30c-1-3p
- hsa-miR-19a-3p
- hsa-miR-517a-3p
- hsa-miR-551b-5p
- hsa-miR-3154
- hsa-miR-3945
- hsa-miR-4322
- hsa-miR-5689
- hsa-miR-4536-3p
- hsa-miR-8077
- hsa-miR-517b-3p
- hsa-miR-4663
- hsa-miR-3662
- hsa-miR-4654
- hsa-miR-186-5p
- hsa-miR-539-5p
- hsa-miR-6778-5p
- hsa-let-7a-3p
- hsa-miR-6796-5p
- hsa-miR-1270
- hsa-miR-597-3p
- hsa-miR-2117
- hsa-miR-27b-3p
- hsa-miR-548aq-3p
- hsa-miR-5007-3p
- hsa-miR-3133
- hsa-miR-190a-3p
- hsa-miR-888-3p
- hsa-miR-4761-3p
- hsa-miR-4728-3p
- hsa-miR-410-3p
- hsa-let-7b-3p
- hsa-miR-1185-1-3p
- hsa-let-7f-1-3p
- hsa-miR-98-3p
- hsa-miR-642b-3p
- hsa-miR-548g-3p
- hsa-miR-2467-3p
- hsa-miR-7850-5p
- hsa-let-7f-2-3p
- hsa-miR-3924
- hsa-miR-578
- hsa-miR-6835-3p
- hsa-miR-5094
- hsa-miR-5683
- hsa-let-7c-3p
- hsa-miR-377-5p
- hsa-miR-17-5p
- hsa-miR-30a-3p
- hsa-miR-4434
- hsa-miR-6788-5p
- hsa-miR-2113
- hsa-miR-3668
